oral submucous fibrosis
Homo sapiens, Alliance of Genome Resources disease annotations

A mouth disease that is characterized by juxta-epithelial inflammatory reaction and progressive fibrosis of the submucosal tissues.

Identifier: DOID:5773
Synonyms: Oral cavity Submucous Fibrosis; oral submucosal fibrosis; oral submucosal fibrosis, including of tongue; Oral Submucous Fibroses
Parent terms: is a mouth disease
Evidence codes: IAGP association of genotype and phenotype; IEP expression pattern

Associated genes (5):
- CYP3A5 (cytochrome P450 family 3 subfamily A member 5): marker, IEP PMID:23328101
- GSTM1 (glutathione S-transferase mu 1): implicated, IAGP PMID:22752755
- GSTT1 (glutathione S-transferase theta 1): implicated, IAGP PMID:22752755; IAGP PMID:18573513
- TGFB1 (transforming growth factor beta 1): marker, IEP PMID:10680515
- TP53 (tumor protein p53): marker, IEP PMID:23776093
